Organism: Homo sapiens
Source: Probes & Drugs

Targets (15):
- TUBB2A (tubulin beta 2A class IIa): biochemical pActivity 5.73
- TUBB2B (tubulin beta 2B class IIb): biochemical pActivity 5.73
- TUBA3E (tubulin alpha 3e): biochemical pActivity 5.73
- TUBB3 (tubulin beta 3 class III): biochemical pActivity 5.73
- TUBB4A (tubulin beta 4A class IVa): biochemical pActivity 5.73
- TUBA4A (tubulin alpha 4a): biochemical pActivity 5.73
- TUBB6 (tubulin beta 6 class V): biochemical pActivity 5.73
- TUBB1 (tubulin beta 1 class VI): biochemical pActivity 5.73
- TUBA3C (tubulin alpha 3c): biochemical pActivity 5.73
- TUBA1B (tubulin alpha 1b): biochemical pActivity 5.73
- TUBB8 (tubulin beta 8 class VIII): biochemical pActivity 5.73
- TUBA1C (tubulin alpha 1c): biochemical pActivity 5.73
- TUBB4B (tubulin beta 4B class IVb): biochemical pActivity 5.73
- TUBB (tubulin beta class I): biochemical pActivity 5.73
- TUBA1A (tubulin alpha 1a): biochemical pActivity 5.73

Compound: COLCHINOL
